Gene list: Progressive encephalopathy with leukodystrophy due to DECR deficiency ORPHA:431361
Species: Homo sapiens
Database: Enrichr library Orphanet Augmented 2021
Set type: genes associated with a disease
Resource: http://www.orphadata.org/

Genes (101):
- ABCD3 (ATP binding cassette subfamily D member 3)
- ACADM (acyl-CoA dehydrogenase medium chain)
- ACADSB (acyl-CoA dehydrogenase short/branched chain)
- ACAT1 (acetyl-CoA acetyltransferase 1)
- ADGRA3 (adhesion G protein-coupled receptor A3)
- ALDH6A1 (aldehyde dehydrogenase 6 family member A1)
- ANGPTL3 (angiopoietin like 3)
- ATPAF1 (ATP synthase mitochondrial F1 complex assembly factor 1)
- BCKDHB (branched chain keto acid dehydrogenase E1 subunit beta)
- BIVM (basic, immunoglobulin-like variable motif containing)
- BPNT2 (3'(2'), 5'-bisphosphate nucleotidase 2)
- C5orf24 (chromosome 5 open reading frame 24)
- CEP57L1 (centrosomal protein 57 like 1)
- CEP70 (centrosomal protein 70)
- CFL2 (cofilin 2)
- CLCC1 (chloride channel CLIC like 1)
- CLPX (caseinolytic mitochondrial matrix peptidase chaperone subunit X)
- COX11 (cytochrome c oxidase copper chaperone COX11)
- CPB2 (carboxypeptidase B2)
- CPS1 (carbamoyl-phosphate synthase 1)
- CUL5 (cullin 5)
- DBT (dihydrolipoamide branched chain transacylase E2)
- DCUN1D4 (defective in cullin neddylation 1 domain containing 4)
- DNAJC21 (DnaJ heat shock protein family (Hsp40) member C21)
- DNM1L (dynamin 1L)
- DPY19L4 (dpy-19 like 4)
- EHBP1 (EH domain binding protein 1)
- ERI2 (ERI1 exoribonuclease family member 2)
- FAM149B1 (family with sequence similarity 149 member B1)
- FAM20B (FAM20B glycosaminoglycan xylosylkinase)
- GCFC2 (GC-rich sequence DNA-binding factor 2)
- GCSH (glycine cleavage system protein H)
- GFM1 (G elongation factor mitochondrial 1)
- GPAM (glycerol-3-phosphate acyltransferase, mitochondrial)
- HACD3 (3-hydroxyacyl-CoA dehydratase 3)
- HBS1L (HBS1 like translational GTPase)
- HIBCH (3-hydroxyisobutyryl-CoA hydrolase)
- HLTF (helicase like transcription factor)
- HPR (haptoglobin-related protein)
- HS2ST1 (heparan sulfate 2-O-sulfotransferase 1)
- IBTK (inhibitor of Bruton tyrosine kinase)
- KCTD3 (potassium channel tetramerization domain containing 3)
- KLHL23 (kelch like family member 23)
- KTN1 (kinectin 1)
- LANCL1 (LanC like glutathione S-transferase 1)
- LARP1B (La ribonucleoprotein 1B)
- LARP4 (La ribonucleoprotein 4)
- LGR4 (leucine rich repeat containing G protein-coupled receptor 4)
- LIN7C (lin-7 cell polarity scaffold C)
- LMAN1 (lectin, mannose binding 1)
- LMBRD2 (LMBR1 domain containing 2)
- LNPK (lunapark, ER junction formation factor)
- LRPPRC (leucine rich pentatricopeptide repeat containing)
- LRRC58 (leucine rich repeat containing 58)
- MMUT (methylmalonyl-CoA mutase)
- MRPL19 (mitochondrial ribosomal protein L19)
- MRPS30 (mitochondrial ribosomal protein S30)
- NADK2 (NAD kinase 2, mitochondrial)
- NDUFA5 (NADH:ubiquinone oxidoreductase subunit A5)
- NDUFS1 (NADH:ubiquinone oxidoreductase core subunit S1)
- NFYB (nuclear transcription factor Y subunit beta)
- NUCKS1 (nuclear casein kinase and cyclin dependent kinase substrate 1)
- OPA1 (OPA1 mitochondrial dynamin like GTPase)
- PAIP1 (poly(A) binding protein interacting protein 1)
- PALS1 (protein associated with LIN7 1, MAGUK p55 family member)
- PANK1 (pantothenate kinase 1)
- PANK3 (pantothenate kinase 3)
- PCCB (propionyl-CoA carboxylase subunit beta)
- PDHX (pyruvate dehydrogenase complex component X)
- PGM3 (phosphoglucomutase 3)
- PLA2G12A (phospholipase A2 group XIIA)
- PREPL (prolyl endopeptidase like)
- PTGR2 (prostaglandin reductase 2)
- PTPN11 (protein tyrosine phosphatase non-receptor type 11)
- RANBP3L (RAN binding protein 3 like)
- RDX (radixin)
- RIDA (reactive intermediate imine deaminase A)
- ROCK2 (Rho associated coiled-coil containing protein kinase 2)
- SC5D (sterol-C5-desaturase)
- SCAMP1 (secretory carrier membrane protein 1)
- SELENOI (selenoprotein I)
- SLC10A5 (solute carrier family 10 member 5)
- SLC30A9 (solute carrier family 30 member 9)
- SMAD5 (SMAD family member 5)
- SSX2IP (SSX family member 2 interacting protein)
- STRN3 (striatin 3)
- TCAF1 (TRPM8 channel associated factor 1)
- TCAIM (T cell activation inhibitor, mitochondrial)
- TLCD4 (TLC domain containing 4)
- TMEM135 (transmembrane protein 135)
- TMEM245 (transmembrane protein 245)
- TOMM70 (translocase of outer mitochondrial membrane 70)
- UBA5 (ubiquitin like modifier activating enzyme 5)
- UBR3 (ubiquitin protein ligase E3 component n-recognin 3)
- USP47 (ubiquitin specific peptidase 47)
- YES1 (YES proto-oncogene 1, Src family tyrosine kinase)
- ZFR (zinc finger RNA binding protein)
- ZHX1 (zinc fingers and homeoboxes 1)
- ZNF680 (zinc finger protein 680)
- ZYG11B (zyg-11 family member B, cell cycle regulator)
- ZZZ3 (zinc finger ZZ-type containing 3)
